Gene set: Gout
Species: Homo sapiens
Database: Enrichr library GeDiPNet 2023
Set type: genes associated with a disease
Resource: http://gedipnet.bicnirrh.res.in/

Genes (183):
A1CF, AADACL2-AS1, ABCA1, ABCC8, ABCC9, ABCG1, ABCG2, ACVR2A, ADPGK-AS1, ALDH16A1, ALDH1A2, ALDH2, ALG1L3P, ALPK1, ALX4, ANK1, AP5B1, APOE, ATP1A4, ATXN2, B4GALT1-AS1, BABAM2, BAIAP2, BAZ1B, BCAS3,
BCL7B, BDKRB2, CARD8, CARMIL1, CD14, CD160, CFTR, CLCNKB, CLNK, CNIH2, CNTN5, CRIP3, CT69, CUX2, CYP2C8, CYP2E1, DARS2, EPB42, FAM53A, FAM86MP, FBXO22, FGFR2, FNDC4, FRK, FSTL4,
G6PC1, GCKR, GPN1, GTF3C2, H1-2, H1-6, H2AC1, H2AC4, H2AC5P, H2AC6, H2BC1, H2BC2P, H2BC4, H2BP5, H3C2, H4C2, H4C3, HFE, HGF, HLF, HNF1A, HNF1A-AS1, HNF1B, HNF4G, HPRT1,
IFT172, IGF1R, IL1B, IL1RN, INHBC, INHBE, INSR, JAZF1, KAT5, KCNQ1, KRT8P26, KRTCAP3, LHFPL3, LINC01010, LINC01229, LINC01460, LINC02537, LRP6, MACROD1, MAP3K11, MAP4K2, MAPK6, MEPE, MLXIP, MLXIPL,
MPV17, MRPL33, MUC1, MUC22, NALCN, NIPAL1, NRBP1, NRG4, NRXN2, NRXN2-AS1, NUDT17, NXPH4, OR7E35P, ORC4, OVOL1, PDE1C, PDZK1, PFKM, PKD2, POLR3C, PPARD, PPM1G, PPM1K-DT, PRKAG2, PRKCA,
PRPS1, PTPRD, PYGM, QRICH2, R3HDM2, RAB27B, RAF1P1, RARB, RBFOX1, RELA-DT, RFX3-DT, RNASEH2C, RNF115, RREB1, SCGN, SEC61A1, SFMBT1, SH2B3, SHLD2, SLC12A3, SLC13A3, SLC16A9, SLC17A1, SLC17A2, SLC17A3,
SLC17A4, SLC22A1, SLC22A11, SLC22A12, SLC22A7, SLC2A9, SLC37A4, SLC4A1, SLC4A1AP, SLC5A6, SLC67A1-AS, SNX17, SPATA31H1, SPP1, SPTA1, SPTB, TBL2, TPST1, TRIM38, TRIM46, TRIM54, UBE2Q2, UMOD, VDR, VHRT,
WDR1, WNT5B, XDH, ZMYM6, ZNF512, ZNF513, ZNF518B, ZSCAN31
